Oculootodental syndrome
Homo sapiens, Orphanet rare diseases and associated genes

A contiguous gene syndrome comprising otodental syndrome (characterized by globodontia and sensorineural high-frequency hearing deficit) associated with eye abnormalities including, typically, iris and chorioretinal coloboma, as well as, on occasion, microcornea, microphtalmos, lenticular opacity, lens coloboma and iris pigment epithelial atrophy.

Identifier: ORPHA:99806
Parent terms: is a Malformation syndrome with odontal and/or periodontal component; is a Partial deletion of the long arm of chromosome 11 syndrome; is a Genetic malformation syndrome with odontal and/or periodontal component

Associated genes (2):
- FADD (Fas associated via death domain): role in the phenotype, PMID:17656375
- FGF3 (fibroblast growth factor 3): role in the phenotype, PMID:17656375
